Organism: Canis lupus familiaris
Source: Gene Ontology annotations
Aspect: biological process
Evidence codes: IEA electronic annotation

Genes annotated directly (1):
- TARBP2 (TARBP2 subunit of RISC loading complex): involved in, IEA

GO term: regulation of siRNA processing
Any process that modulates the frequency, rate or extent of siRNA processing.
Identifier: GO:0070921
Synonyms: regulation of chromatin silencing by small RNA, production of siRNA; regulation of production of siRNA involved in chromatin silencing by small RNA; regulation of production of siRNA involved in RNA interference; regulation of RNA interference, production of siRNA
Parent terms: is a regulation of regulatory ncRNA processing
Regulates: regulates siRNA processing
